endodermal cell fate specification (GO:0001714)
Mus musculus, miEAA, GO Annotations indirect mature

microRNAs (24):
mmu-miR-139-5p mmu-miR-546 mmu-miR-466b-3p mmu-miR-5133 mmu-miR-3089-5p mmu-miR-200c-3p mmu-miR-802-5p mmu-miR-124-5p mmu-miR-5114 mmu-miR-29a-3p mmu-miR-134-5p mmu-miR-493-3p mmu-miR-296-5p mmu-miR-29b-3p mmu-miR-21a-5p mmu-miR-490-3p mmu-miR-470-5p mmu-miR-466p-3p mmu-miR-138-5p mmu-miR-709 mmu-miR-122-5p mmu-miR-3475-3p mmu-miR-466c-3p mmu-miR-24-3p
